# MASITINIB

Organism: Homo sapiens
Source: DGIdb

Targets (14):
- SRC (SRC proto-oncogene, non-receptor tyrosine kinase): TTD, TdgClinicalTrial
- YES1 (YES proto-oncogene 1, Src family tyrosine kinase): DTC
- FGFR2 (fibroblast growth factor receptor 2): inhibitor; MyCancerGenome
- PDGFRB (platelet derived growth factor receptor beta): inhibitor; ChEMBL, GuideToPharmacology, MyCancerGenomeClinicalTrial, TdgClinicalTrial
- CSF1R (colony stimulating factor 1 receptor): TdgClinicalTrial
- PTK2B (protein tyrosine kinase 2 beta): TTD
- HCK (HCK proto-oncogene, Src family tyrosine kinase): TdgClinicalTrial
- ABL1 (ABL proto-oncogene 1, non-receptor tyrosine kinase): TdgClinicalTrial
- KIT (KIT proto-oncogene, receptor tyrosine kinase): inhibitor; CancerCommons, ChEMBL, GuideToPharmacology, MyCancerGenome, MyCancerGenomeClinicalTrial, TdgClinicalTrial
- PTK2 (protein tyrosine kinase 2): inhibitor; MyCancerGenome
- PDGFRA (platelet derived growth factor receptor alpha): inhibitor; ChEMBL, GuideToPharmacology, MyCancerGenomeClinicalTrial, TdgClinicalTrial
- LYN (LYN proto-oncogene, Src family tyrosine kinase): inhibitor; MyCancerGenomeClinicalTrial, TdgClinicalTrial
- FGFR1 (fibroblast growth factor receptor 1): inhibitor; MyCancerGenome
- FGFR3 (fibroblast growth factor receptor 3): inhibitor; ChEMBL, MyCancerGenome, MyCancerGenomeClinicalTrial
